Set: dpp
Species: Homo sapiens
Database: Harmonizome dataset GeneRIF Biological Term Annotations
Set type: biological term
Association: gene-biological term associations from literature-supported statements describing functions of genes
Measurement: association by literature curation

Genes (12):
- CEBPB (CCAAT enhancer binding protein beta)
- DPP3 (dipeptidyl peptidase 3)
- DPP4 (dipeptidyl peptidase 4)
- DPP7 (dipeptidyl peptidase 7)
- DSPP (dentin sialophosphoprotein)
- ENPP1 (ectonucleotide pyrophosphatase/phosphodiesterase 1)
- IL6 (interleukin 6)
- MME (membrane metalloendopeptidase)
- NPY (neuropeptide Y)
- SKIL (SKI like proto-oncogene)
- SLC9A3 (solute carrier family 9 member A3)
- VIP (vasoactive intestinal peptide)
